Disease: lymphopenia
Species: Mus musculus
Database: Rat Genome Database disease ontology annotations
Description: A leukopenia that is the condition of having an abnormally low level of lymphocytes in the blood.
Identifier: DOID:614
Synonyms: DECREASED TOTAL LYMPHOCYTE COUNT; lymphocytopenia; lymphocytopenias; lymphopenias
Parent terms: is a primary immunodeficiency disease; is a leukopenia
Child terms with annotated genes: X-linked immunodeficiency with magnesium defect, Epstein-Barr virus infection, and neoplasia (1); T-Lymphocytopenia (5); Wiskott-Aldrich syndrome (5)
Evidence codes: IAGP association of genotype and phenotype; IMP mutant phenotype; ISO sequence orthology

Genes annotated directly (27):
- Ada (adenosine deaminase): IMP PMID:9478961
- Atg5 (autophagy related 5): ISO from CTD PMID:26568842
- Atg7 (autophagy related 7): ISO from CTD PMID:26568842
- Cbl (Cbl proto-oncogene): onset, IMP PMID:20404156
- Ccl28 (C-C motif chemokine ligand 28): ISO PMID:19393265
- Cd28 (CD28 antigen): ISO PMID:12750179
- Crp (C-reactive protein, pentraxin-related): ISO PMID:17596285
- Csf1r (colony stimulating factor 1 receptor): ISO PMID:30249809
- Diaph1 (diaphanous related formin 1): ISO from ClinVar
- Dkc1 (dyskeratosis congenita 1, dyskerin): IMP PMID:12522253
- Dock8 (dedicator of cytokinesis 8): ISO from ClinVar
- Ednrb (endothelin receptor type B): ISO PMID:22975636
- Fcgr3 (Fc receptor, IgG, low affinity III): susceptibility, ISO PMID:17596285
- Fcgr4 (Fc receptor, IgG, low affinity IV): susceptibility, ISO PMID:17596285
- Gimap5 (GTPase, IMAP family member 5): ISO PMID:12097339
- Hoxd13 (homeobox D13): ISO from CTD PMID:27725143
- Il1b (interleukin 1 beta): ISO from CTD PMID:1884014
- Il2ra (interleukin 2 receptor, alpha chain): ISO PMID:9096364
- Il7 (interleukin 7): ISO from CTD PMID:17151827
- Lbr (lamin B receptor): IAGP PMID:22105998
- Mysm1 (myb-like, SWIRM and MPN domains 1): IMP PMID:22184403
- Nup98 (nucleoporin 98): ISO from CTD PMID:27725143
- Phip (pleckstrin homology domain interacting protein): ISO from ClinVar PMID:25741868
- Rhog (ras homolog family member G): ISO from ClinVar PMID:9614181
- Slc34a1 (solute carrier family 34 (sodium phosphate), member 1): ISO from ClinVar PMID:25741868
- Tnf (tumor necrosis factor): ISO PMID:2324681
- Vav1 (vav guanine nucleotide exchange factor 1): ISO PMID:10433093

Further genes annotated to more specific terms (11):
- Foxn1 (forkhead box N1)
- Foxp3 (forkhead box P3)
- Magt1 (magnesium transporter 1)
- Rag1 (recombination activating 1)
- Stat5b (signal transducer and activator of transcription 5B)
- Themis (thymocyte selection associated)
- Unc119 (unc-119 lipid binding chaperone)
- Was (Wiskott-Aldrich syndrome)
- Washc4 (WASH complex subunit 4)
- Wipf1 (WAS/WASL interacting protein family, member 1)
- Wrn (Werner syndrome RecQ like helicase)
